Organism: Homo sapiens
Source: Harmonizome dataset GO Biological Process Annotations 2023
Set type: biological process
Association: gene-biological process associations from curated gene annotations
Measurement: association by literature curation

Genes (110):
MMP23B ADAMTS2 FURIN COL28A1 ADAMTS18 COL9A2 GFOD2 MIA IBSP COL22A1 APLP1 ADAMTS10 SMOC2 APP ADAMTS14 MMP28 ADAMTS19 ECM2 NDNF ADAMTS12 COL1A1 SPOCK2 COL24A1 COL8A2 DMP1
COL4A6 COL19A1 TEX14 SPINK5 MANSC4 COL23A1 MMP1 COL9A1 THSD4 NF1 ADAMTS5 COL17A1 MMP14 MATN4 MMP27 MMP17 MMP9 MMP12 MMP2 NPNT C6orf15 POSTN TGFBR1 COL5A2 MMP23A
ABI3BP COL3A1 MATN3 MMP16 OTOL1 MMP7 ADAMTS13 COL4A5 ADAMTS15 HPSE2 ADAMTS6 MATN1 COL4A2 TGFBI PXDN MMP19 COL16A1 ADAMTSL4 COL10A1 SPINT1 ATP7A ADAMTS1 ADAMTS4 LOC105378220 MMP26
COL4A1 MMP13 COL13A1 MMP11 COL5A1 COL8A1 MMP20 MMP8 ADAMTS3 MMP3 ADAMTS20 MMP10 COL4A3 COL9A3 ST7 SMOC1 SLC39A8 COL7A1 COL15A1 MATN2 RECK MMP24 ADAMTS9 VIT COL1A2
MMP15 ADAMTS7 CCDC80 ADAMTS16 COL5A3 ADAMTS8 COL11A1 COLQ ADAMTS17 COL14A1

Gene set: extracellular structure organization
A process that is carried out at the cellular level which results in the assembly, arrangement of constituent parts, or disassembly of structures in the space external to the outermost structure of a cell. For cells without external protective or external encapsulating structures this refers to space outside of the plasma membrane, and also covers the host cell environment outside an intracellular parasite. (Gene Ontology, GO_0043062)
Link: http://amigo.geneontology.org/amigo/term/GO_0043062
